DAZAP1
Homo sapiens, miEAA, NPInter mature

microRNAs (159):
hsa-miR-22-3p hsa-miR-221-3p hsa-miR-29a-5p hsa-miR-302d-3p hsa-miR-329-3p hsa-miR-19b-1-5p hsa-miR-378d hsa-miR-3115 hsa-miR-199a-3p hsa-miR-3064-3p hsa-miR-378h hsa-miR-3144-3p hsa-miR-2052 hsa-miR-758-3p hsa-miR-339-5p hsa-miR-4254 hsa-miR-548a-3p hsa-miR-24-2-5p hsa-miR-587 hsa-miR-936 hsa-miR-4293 hsa-miR-513a-3p hsa-miR-127-3p hsa-miR-9-3p hsa-miR-573
hsa-miR-486-3p hsa-miR-378a-5p hsa-miR-708-3p hsa-miR-183-3p hsa-miR-665 hsa-miR-520f-3p hsa-miR-1303 hsa-miR-6866-3p hsa-miR-500b-5p hsa-miR-125b-2-3p hsa-miR-1252-5p hsa-miR-892c-3p hsa-miR-548d-3p hsa-miR-3160-3p hsa-miR-10a-3p hsa-miR-539-5p hsa-miR-18b-5p hsa-miR-1249-3p hsa-miR-16-2-3p hsa-miR-1224-3p hsa-miR-422a hsa-miR-320c hsa-miR-4429 hsa-miR-378b hsa-miR-513b-5p
hsa-miR-452-3p hsa-miR-29b-2-5p hsa-miR-4284 hsa-miR-3153 hsa-miR-4782-3p hsa-miR-3125 hsa-miR-425-5p hsa-miR-320a-3p hsa-miR-3173-3p hsa-miR-3155a hsa-miR-3152-3p hsa-miR-302a-3p hsa-miR-185-3p hsa-miR-544b hsa-miR-10b-3p hsa-miR-548n hsa-miR-296-3p hsa-miR-331-3p hsa-miR-503-3p hsa-miR-218-1-3p hsa-miR-548t-5p hsa-miR-615-3p hsa-miR-649 hsa-miR-484 hsa-miR-302c-3p
hsa-miR-641 hsa-miR-93-3p hsa-miR-3180-3p hsa-miR-320d hsa-miR-455-3p hsa-miR-195-3p hsa-miR-4782-5p hsa-miR-378e hsa-miR-4289 hsa-miR-144-3p hsa-miR-3065-3p hsa-miR-19a-3p hsa-miR-423-5p hsa-miR-299-3p hsa-miR-2113 hsa-miR-378f hsa-miR-6504-3p hsa-miR-199b-3p hsa-miR-4319 hsa-miR-628-3p hsa-miR-744-3p hsa-miR-4328 hsa-miR-219a-1-3p hsa-miR-490-3p hsa-miR-198
hsa-miR-362-5p hsa-miR-510-5p hsa-miR-6766-3p hsa-miR-3164 hsa-miR-4644 hsa-miR-219a-5p hsa-miR-320e hsa-miR-760 hsa-miR-188-3p hsa-miR-27a-3p hsa-miR-18a-3p hsa-miR-330-3p hsa-miR-7-2-3p hsa-miR-3143 hsa-miR-3133 hsa-miR-346 hsa-miR-134-5p hsa-miR-3129-5p hsa-miR-6835-3p hsa-miR-1825 hsa-miR-186-3p hsa-miR-27b-3p hsa-miR-125a-3p hsa-miR-3185 hsa-miR-378i
hsa-miR-19b-2-5p hsa-miR-1266-5p hsa-miR-3184-3p hsa-miR-548e-3p hsa-miR-28-3p hsa-miR-3163 hsa-miR-570-3p hsa-miR-335-3p hsa-miR-4264 hsa-miR-378c hsa-miR-3119 hsa-miR-125b-5p hsa-miR-370-3p hsa-miR-450b-3p hsa-miR-561-3p hsa-miR-222-3p hsa-miR-512-3p hsa-miR-138-2-3p hsa-miR-3118 hsa-miR-32-3p hsa-miR-532-3p hsa-miR-4676-3p hsa-miR-7-1-3p hsa-miR-3139 hsa-miR-302b-3p
hsa-miR-193b-3p hsa-miR-4306 hsa-miR-548x-3p hsa-miR-141-3p hsa-miR-338-3p hsa-miR-320b hsa-miR-3148 hsa-miR-873-5p hsa-miR-4735-5p
